Organism: Homo sapiens
Source: Enrichr library Azimuth 2023
Set type: marker genes of a cell type
Resource: https://azimuth.hubmapconsortium.org/

Genes (9):
ADAMTS5, TAFA4, COL21A1, PLEKHH2, COL15A1, HTR1F, NOG, SRGAP1, PTHLH

Gene set: Motor Cortex-cross-species cluster-Chandelier Neuron
